# 1-acylglycerol-3-phosphate O-acyltransferase activity

Organism: Mus musculus
Source: Gene Ontology annotations
Aspect: molecular function
Evidence codes: EXP inferred from experiment; IBA biological aspect of ancestor; IDA direct assay; IEA electronic annotation; IMP mutant phenotype; ISO sequence orthology; ISS sequence or structural similarity

Catalysis of the reaction: acyl-CoA + 1-acyl-sn-glycerol-3-phosphate = CoA + 1,2-diacyl-sn-glycerol-3-phosphate.

Genes annotated directly (8):
- Agpat1 (1-acylglycerol-3-phosphate O-acyltransferase 1): enables, IDA PMID:9299423; IEA; ISS; IBA; 1 more
- Agpat2 (1-acylglycerol-3-phosphate O-acyltransferase 2): enables, IDA PMID:15367102; IMP (part of triglyceride biosynthetic process) PMID:19187773; IEA; IBA; 1 more
- Agpat3 (1-acylglycerol-3-phosphate O-acyltransferase 3): enables, EXP PMID:15367102; EXP PMID:19114731; IEA; ISS; 2 more
- Agpat4 (1-acylglycerol-3-phosphate O-acyltransferase 4): enables, EXP PMID:15367102; IDA PMID:24333445; IEA; IBA
- Agpat5 (1-acylglycerol-3-phosphate O-acyltransferase 5): enables, IDA PMID:15367102; IEA; ISO
- Gpat2 (glycerol-3-phosphate acyltransferase 2, mitochondrial): enables, IDA PMID:22905194; IEA
- Mboat2 (membrane bound O-acyltransferase domain containing 2): enables, ISO
- Pnpla3 (patatin-like phospholipase domain containing 3): enables, IDA PMID:22560221; IEA; ISO

Genes annotated directly: enables, IEA; ISS; ISO (5):
Abhd5 Gpat3 Lclat1 Lpcat1 Lpcat2

Identifier: GO:0003841
Synonyms: 1-acyl-sn-glycerol-3-phosphate acyltransferase activity; lysophosphatidate acyltransferase activity
Parent terms: is a acylglycerol O-acyltransferase activity; is a lysophosphatidic acid acyltransferase activity
